Gene list: Response to Auditory Stimulus (GO:0010996)
Species: Homo sapiens
Database: Enrichr library GO Biological Process 2026
Set type: genes annotated to a Gene Ontology biological process
Resource: http://www.geneontology.org/

Genes (9):
TIFAB, APP, USP53, ATP1A2, MDK, DCANP1, PTN, ATOH7, NEUROG1
